negative regulation of low-density lipoprotein particle receptor catabolic process
Canis lupus familiaris, Gene Ontology annotations

Any process that stops, prevents, or reduces the frequency, rate or extent of the chemical reactions and pathways resulting in the breakdown of low-density lipoprotein receptors.

Identifier: GO:0032804
Synonyms: down regulation of low-density lipoprotein receptor catabolic process; down-regulation of low-density lipoprotein receptor catabolic process; downregulation of low-density lipoprotein receptor catabolic process; negative regulation of low-density lipoprotein receptor breakdown; negative regulation of low-density lipoprotein receptor catabolic process; negative regulation of low-density lipoprotein receptor catabolism
Parent terms: is a regulation of low-density lipoprotein particle receptor catabolic process; is a negative regulation of protein catabolic process; is a negative regulation of receptor catabolic process
Regulates: negatively regulates low-density lipoprotein particle receptor catabolic process
Aspect: biological process
Evidence codes: IEA electronic annotation

Genes annotated directly (1):
- FURIN (furin, paired basic amino acid cleaving enzyme): involved in, IEA
